Organism: Mus musculus (genes given as human orthologs)
Source: Harmonizome dataset MPO Gene-Phenotype Associations
Set type: phenotype
Association: gene-phenotype associations from phenotyping studies of knockout mice
Measurement: association by various assays depending on phenotype

Genes (13):
- A2M (alpha-2-macroglobulin)
- CLPS (colipase)
- CYP7A1 (cytochrome P450 family 7 subfamily A member 1)
- DSG4 (desmoglein 4)
- EDAR (ectodysplasin A receptor)
- ERCC2 (ERCC excision repair 2, TFIIH core complex helicase subunit)
- FGF7 (fibroblast growth factor 7)
- GJB6 (gap junction protein beta 6)
- KRT31 (keratin 31)
- KRT71 (keratin 71)
- MECP2 (methyl-CpG binding protein 2)
- MPZL3 (myelin protein zero like 3)
- ZDHHC21 (zDHHC palmitoyltransferase 21)

Gene set: greasy coat
fur is oily in appearance or texture (Mammalian Phenotype Ontology, MP_0003849)
Link: http://www.informatics.jax.org/searches/Phat.cgi?id=MP:0003849
